# GO0046523 s methyl 5 thioribose 1 phosphate isomerase activity

Organism: Homo sapiens
Source: miEAA, miRWalk GO mature

microRNAs (10):
hsa-miR-1228-3p hsa-miR-155-5p hsa-miR-16-5p hsa-miR-196a-5p hsa-miR-26b-5p hsa-miR-30a-5p hsa-miR-30b-5p hsa-miR-455-3p hsa-miR-92a-3p hsa-miR-92b-3p
